# B-Raf inhibitor

Organism: Homo sapiens
Source: Probes & Drugs

Targets (5):
- FER (FER tyrosine kinase): biochemical pActivity 7.13
- FES (FES proto-oncogene, tyrosine kinase): biochemical pActivity 7.16
- MAP3K7 (mitogen-activated protein kinase kinase kinase 7): biochemical pActivity 7.39
- MAP4K2 (mitogen-activated protein kinase kinase kinase kinase 2): biochemical pActivity 7.74
- MAPK14 (mitogen-activated protein kinase 14): biochemical pActivity 6.83
